Relations of Homo sapiens CYB561D1 in MSigDB transcription factor motif sets, through Pathway Commons

CYB561D1 has its expression controlled by CDX2; EBF2; FOXA2; FOXD3; GTF3A; HNF1A; IRF8; KLF12; LEF1; MAZ; SP1; ZIC1; ZIC3.